Organism: Drosophila melanogaster
Source: FlyEnrichr library GO Biological Process GeneRIF Predicted zscore
Set type: genes predicted for the term from their co-expression with genes already linked to it

Genes (109):
- N (Notch)
- ds (dachsous)
- 18w (18 wheeler)
- gukh (GUK-holder)
- Inx2 (Innexin 2)
- robo2 (roundabout 2)
- pk (prickle)
- sano (serrano)
- hh (hedgehog)
- mthl10 (methuselah-like 10)
- Src42A (Src oncogene at 42A)
- dve (defective proventriculus)
- knk (knickkopf)
- Toll-7 (Toll-7)
- mth (methuselah)
- mew (multiple edematous wings)
- mib1 (mind bomb 1)
- trn (tartan)
- Lac (Lachesin)
- sinu (sinuous)
- sdk (sidekick)
- fz2 (frizzled 2)
- CBP (sarcoplasmic calcium-binding protein)
- dally (division abnormally delayed)
- ara (araucan)
- hbs (hibris)
- Hsp27 (Heat shock protein 27)
- exd (extradenticle)
- tkv (thickveins)
- Rm62 (Rm62)
- scb (scab)
- gbb (glass bottom boat)
- GEFmeso (Guanine nucleotide exchange factor in mesoderm)
- Wnt5 (Wnt oncogene analog 5)
- heph (hephaestus)
- kkv (krotzkopf verkehrt)
- kug (kugelei)
- pod1 (pod1 coronin)
- noc (no ocelli)
- nub (nubbin)
- Tollo (tollo)
- drl (derailed)
- vari (varicose)
- Nrx-IV (Neurexin IV)
- Dll (Distal-less)
- dia (diaphanous)
- klar (klarsicht)
- uif (uninflatable)
- ec (echinus)
- Dlish (Dachs ligand with SH3s)
- rols (rolling pebbles)
- sd (scalloped)
- Diap1 (Death-associated inhibitor of apoptosis 1)
- Ance (Angiotensin converting enzyme)
- br (broad)
- wg (wingless)
- numb (numb)
- Gfat1 (Glutamine:fructose-6-phosphate aminotransferase 1)
- Dredd (Death related ced-3/Nedd2-like caspase)
- ihog (interference hedgehog)
- Cad99C (Cadherin 99C)
- Ser (Serrate)
- stan (starry night)
- grh (grainy head)
- mthl5 (methuselah-like 5)
- Egfr (Epidermal growth factor receptor)
- wnd (wallenda)
- Inx3 (Innexin 3)
- vg (vestigial)
- salr (spalt-related)
- Dad (Daughters against dpp)
- eyg (eyegone)
- rn (rotund)
- esn (espinas)
- ed (echinoid)
- Cad96Ca (Cadherin 96Ca)
- Act5C (Actin 5C)
- en (engrailed)
- ex (expanded)
- Sema2b (Semaphorin 2b)
- CtBP (C-terminal Binding Protein)
- ogre (optic ganglion reduced)
- B-H1 (BarH1)
- crb (crumbs)
- PlexB (Plexin B)
- Gli (Gliotactin)
- zip (zipper)
- qsm (quasimodo)
- nkd (naked cuticle)
- Nrg (Neuroglian)
- dlp (dally-like)
- Psi (P-element somatic inhibitor)
- shf (shifted)
- dpp (decapentaplegic)
- emc (extra macrochaetae)
- sas (stranded at second)
- fw (furrowed)
- Cirl (Calcium-independent receptor for alpha-latrotoxin)
- bowl (brother of odd with entrails limited)
- shg (shotgun)
- tara (taranis)
- fj (four-jointed)
- salm (spalt major)
- Fas3 (Fasciclin 3)
- fra (frazzled)
- fng (fringe)
- ci (cubitus interruptus)
- mirr (mirror)
- ft (fat)

Set: hindgut morphogenesis (GO:0007442)
